GO term: BMP binding
Species: Mus musculus
Database: Gene Ontology annotations
Description: Binding to a member of the bone morphogenetic protein (BMP) family.
Identifier: GO:0036122
Synonyms: bone morphogenetic protein binding
Parent terms: is a cytokine binding
Aspect: molecular function
Evidence codes: IBA biological aspect of ancestor; IDA direct assay; IEA electronic annotation; IPI physical interaction; ISO sequence orthology; ISS sequence or structural similarity

Genes annotated directly (21):
- Agrn (agrin): enables, ISO
- Bmpr1a (bone morphogenetic protein receptor, type 1A): enables, IDA (part of BMP receptor activity) PMID:11714695; IDA PMID:21976273; IEA; ISO
- Bmpr1b (bone morphogenetic protein receptor, type 1B): enables, IDA (part of BMP signaling pathway; part of BMP receptor activity) PMID:11714695; IEA; ISO
- Bmpr2 (bone morphogenetic protein receptor type 2): enables, IDA PMID:21976273; IEA; ISO
- Cer1 (cerberus 1, DAN family BMP antagonist): enables, IPI with UniProtKB:P12644 (has input Bmp4; part of negative regulation of BMP signaling pathway) PMID:10748465; IEA; ISO
- Chrd (chordin): enables, IDA PMID:11401399; IBA
- Chrdl1 (chordin-like 1): enables, IDA PMID:11401399; IBA
- Chrdl2 (chordin-like 2): enables, IBA
- Comp (cartilage oligomeric matrix protein): enables, IPI with Bmp2 (has input Bmp2) PMID:21350216
- Eng (endoglin): contributes to, IEA; ISO
- Gdf5 (growth differentiation factor 5): enables, IEA; ISO
- Grem1 (gremlin 1, DAN family BMP antagonist): enables, ISS; IBA; IEA; ISO
- Grem2 (gremlin 2, DAN family BMP antagonist): enables, IBA
- Hjv (hemojuvelin BMP co-receptor): enables, IDA PMID:16604073; IPI with UniProtKB:P12643 PMID:16604073; IPI with UniProtKB:P12644 PMID:16604073; IEA; 1 more
- Nbl1 (NBL1, DAN family BMP antagonist): enables, IDA PMID:9660951; IBA
- Scube3 (signal peptide, CUB domain, EGF-like 3): enables, IEA; ISO
- Sost (sclerostin): enables, IBA
- Sostdc1 (sclerostin domain containing 1): enables, IBA; IEA; ISO
- Tcap (titin-cap): enables, IEA; ISO
- Tgfbr3 (transforming growth factor, beta receptor III): enables, ISO
- Ucma (upper zone of growth plate and cartilage matrix associated): enables, IEA
